Gene set: IRAK4
Species: Homo sapiens
Database: Harmonizome dataset Pathway Commons Protein-Protein Interactions
Description: interleukin-1 receptor-associated kinase 4. This gene encodes a kinase that activates NF-kappaB in both the Toll-like receptor (TLR) and T-cell receptor (TCR) signaling pathways. The protein is essential for most innate immune responses. Mutations in this gene result in IRAK4 deficiency and recurrent invasive pneumococcal disease. Multiple transcript variants encoding different isoforms have been found for this gene. [provided by RefSeq, Aug 2011] (NCBI Entrez Gene Database, 51135)
Link: http://www.ncbi.nlm.nih.gov/gene/51135
Set type: interacting protein
Association: protein-protein associations from low-throughput or high-throughput protein-protein interaction data
Measurement: association by data aggregation

Genes (59):
ARAF, ARNT, BTK, CCDC47, CD14, CD36, CHUK, EIF4EBP1, H1-1, H1-2, H1-3, H1-4, H1-5, H1-6, IKBKB, IKBKG, IL1R1, IL33R, IRAK1, IRAK2, IRAK3, IRF7, JAK1, LTN1, LY96,
MBP, MYD88, NCF1, NF1, NRF1, PDS5A, PELI1, PELI2, PELI3, RPTOR, SAMHD1, SASH1, SNRNP200, STAT3, TAB2, TBPL1, TICAM2, TIRAP, TLR10, TLR2, TLR4, TLR5, TLR6, TLR7, TLR8,
TLR9, TNFRSF13B, TOLLIP, TRAF6, UBC, UBE2N, UBE2V1, UBR1, UBR2
